GO term: MutLalpha complex
Species: Saccharomyces cerevisiae S288C
Database: Gene Ontology annotations
Description: A heterodimer involved in the recognition of base-base and small insertion/deletion mismatches. In human the complex consists of two subunits, MLH1 and PMS2.
Identifier: GO:0032389
Synonyms: MLH1/PMS2 complex; MutL-alpha complex
Parent terms: is a mismatch repair complex; is a nuclear protein-containing complex
Aspect: cellular component
Evidence codes: IBA biological aspect of ancestor; IPI physical interaction

Genes annotated directly (3):
- MLH2 (mismatch repair protein MLH2): part of, IBA
- PMS1 (ATP-binding mismatch repair protein): part of, IPI PMID:10570173; IPI with MLH1 PMID:10570173; IPI with MLH1 PMID:11237696; IPI with MLH1 PMID:8066446; 1 more
- MLH1 (mismatch repair ATPase MLH1): part of, IPI PMID:10570173; IPI with PMS1 PMID:10570173; IPI with PMS1 PMID:11237696; IPI with PMS1 PMID:8066446; 1 more
